# 16513839-Table3

Organism: Homo sapiens
Source: Harmonizome dataset GeneSigDB Published Gene Signatures
Set type: PubMedID
Association: gene-PubMedID associations by PubMedID of publication reporting gene signature
Measurement: association by data aggregation

Genes (69):
- SRSF9 (serine and arginine rich splicing factor 9)
- DDX21 (DExD-box helicase 21)
- ELAVL1 (ELAV like RNA binding protein 1)
- POMP (proteasome maturation protein)
- SMS (spermine synthase)
- RACGAP1 (Rac GTPase activating protein 1)
- MED6 (mediator complex subunit 6)
- ETV5 (ETS variant transcription factor 5)
- STK17A (serine/threonine kinase 17a)
- ZWINT (ZW10 interacting kinetochore protein)
- PSMD3 (proteasome 26S subunit, non-ATPase 3)
- PSMD12 (proteasome 26S subunit, non-ATPase 12)
- HSP90AA1 (heat shock protein 90 alpha family class A member 1)
- SRRM1 (serine and arginine repetitive matrix 1)
- ARHGAP29 (Rho GTPase activating protein 29)
- ANP32E (acidic nuclear phosphoprotein 32 family member E)
- POP5 (POP5 ribonuclease P/MRP subunit)
- MRPL42 (mitochondrial ribosomal protein L42)
- BTG3 (BTG anti-proliferation factor 3)
- USP14 (ubiquitin specific peptidase 14)
- UBE2M (ubiquitin conjugating enzyme E2 M)
- LRRC17 (leucine rich repeat containing 17)
- CAV2 (caveolin 2)
- BICD2 (BICD cargo adaptor 2)
- ADO (2-aminoethanethiol dioxygenase)
- WSB2 (WD repeat and SOCS box containing 2)
- NIPA2 (NIPA magnesium transporter 2)
- LRRC59 (leucine rich repeat containing 59)
- TMX2 (thioredoxin related transmembrane protein 2)
- RPA1 (replication protein A1)
- ARNT (aryl hydrocarbon receptor nuclear translocator)
- RPS20 (ribosomal protein S20)
- TIMM17A (translocase of inner mitochondrial membrane 17A)
- TSPYL1 (TSPY like 1)
- MAP7 (microtubule associated protein 7)
- HNRNPAB (heterogeneous nuclear ribonucleoprotein A/B)
- KPNA2 (karyopherin subunit alpha 2)
- IER5 (immediate early response 5)
- CHIC2 (cysteine rich hydrophobic domain 2)
- CCNB2 (cyclin B2)
- BOP1 (BOP1 ribosomal biogenesis factor)
- PSMA2 (proteasome 20S subunit alpha 2)
- TSR1 (TSR1 ribosome maturation factor)
- SYNCRIP (synaptotagmin binding cytoplasmic RNA interacting protein)
- PTGES3 (prostaglandin E synthase 3)
- H2AX (H2A.X variant histone)
- CAPZA1 (capping actin protein of muscle Z-line subunit alpha 1)
- LIN7C (lin-7 cell polarity scaffold C)
- KCTD5 (potassium channel tetramerization domain containing 5)
- TOP1 (DNA topoisomerase I)
- RAP1A (RAP1A, member of RAS oncogene family)
- WIF1 (Wnt inhibitory factor 1)
- BUB3 (BUB3 mitotic checkpoint protein)
- LYPLA1 (lysophospholipase 1)
- PHLDA2 (pleckstrin homology like domain family A member 2)
- TSC22D2 (TSC22 domain family member 2)
- PPP2CA (protein phosphatase 2 catalytic subunit alpha)
- SNRPA1 (small nuclear ribonucleoprotein polypeptide A')
- PSMD14 (proteasome 26S subunit, non-ATPase 14)
- EIF3C (eukaryotic translation initiation factor 3 subunit C)
- DPM1 (dolichyl-phosphate mannosyltransferase subunit 1, catalytic)
- COPS3 (COP9 signalosome subunit 3)
- CYCS (cytochrome c, somatic)
- CEP68 (centrosomal protein 68)
- MRPS17 (mitochondrial ribosomal protein S17)
- RECQL (RecQ like helicase)
- CITED2 (Cbp/p300 interacting transactivator with ED-rich tail 2)
- MAPRE1 (microtubule associated protein RP/EB family member 1)
- KAT6B (lysine acetyltransferase 6B)

Study: PMID:16513839
Link: http://genesigdb.org/genesigdb/signaturedetail.jsp?signatureId=16513839-Table3
